KIF2A (Homo sapiens): relations recorded in curated interaction databases

KIF2A interacts with AATF (BioGRID) [PMID 31363146]; ABCF1 (DIP) [PMID 26751641]; ACADVL (IntAct/BioGRID) [PMID 26496610]; ACE2 (BioGRID) [PMID 36057605]; ACTB (IntAct) [PMID 31585087]; ACTN1 (BioGRID) [PMID 35831314]; AKR7L (BioGRID) [PMID 33961781]; ALDH7A1 (IntAct/BioGRID) [PMID 26496610]; ANKRD28 (BioGRID) [PMID 34079125]; AP2A1 (DIP) [PMID 26751641]; APBA1 (BioGRID) [PMID 33961781]; ARHGAP24 (BioGRID) [PMID 36168627]; ASPM (IntAct) [PMID 28436967]; BAG6 (IntAct/BioGRID) [PMID 26496610]; BCR (IntAct) [PMID 31585087]; BRCA1 (IntAct/BioGRID) [PMID 29656893]; BRD3 (BioGRID) [PMID 30554943]; BRD4 (BioGRID) [PMID 30554943, 31239290]; BRD7 (BioGRID) [PMID 30940648]; BRDT (BioGRID) [PMID 30554943]; BTBD8 (BioGRID) [PMID 34079125]; BTF3 (BioGRID) [PMID 33644029]; BUD23 (BioGRID) [PMID 26344197]; C19orf53 (DIP) [PMID 26751641]; CAMSAP1 (BioGRID) [PMID 34079125].
KIF2A interacts with CAMSAP2 (BioGRID) [PMID 34079125]; CAMSAP3 (BioGRID) [PMID 34079125]; CANX (BioGRID) [PMID 34079125]; CAPN12 (BioGRID) [PMID 33961781]; CAPZB (BioGRID) [PMID 35271311]; CASK (BioGRID) [PMID 30217970]; CBL (BioGRID) [PMID 8920860]; CCNF (BioGRID) [PMID 36114006]; CCP110 (IntAct) [PMID 35709258]; CD99L2 (IntAct/BioGRID) [PMID 26496610]; CEBPG (BioGRID) [PMID 35831314]; CELF1 (IntAct/BioGRID) [PMID 26496610]; CEP170 (IntAct/BioGRID) [PMID 26496610, 26638075, 35271311]; CEP170B (IntAct/BioGRID) [PMID 26496610, 34079125]; CEP192 (IntAct/BioGRID) [PMID 26496610]; CFTR (IntAct) [PMID 36012204]; CGAS (BioGRID) [PMID 30471916]; CHD1 (DIP) [PMID 26751641]; CHM (BioGRID) [PMID 26344197]; CIT (BioGRID) [PMID 31586073]; CKAP2 (BioGRID) [PMID 34079125, 35271311]; CLASP1 (BioGRID) [PMID 34079125, 35271311]; CLEC16A (BioGRID) [PMID 36538041]; CLSTN1 (HPRD) [PMID 17332754]; CLUAP1 (BioGRID) [PMID 29615496].
KIF2A interacts with CLUH (BioGRID) [PMID 35831314]; COPB2 (DIP) [PMID 26751641]; CSNK1E (IntAct/BioGRID) [PMID 26496610]; CSTPP1 (BioGRID) [PMID 34079125]; CUL7 (BioGRID) [PMID 31343991]; DCTN1 (IntAct/BioGRID) [PMID 26638075, 34079125]; DDRGK1 (BioGRID) [PMID 32807901]; DDX24 (DIP) [PMID 26751641]; DEPTOR (BioGRID) [PMID 35216969]; DHX9 (DIP) [PMID 26751641]; DMAC2L (IntAct/BioGRID) [PMID 26496610]; DOK3 (IntAct) [PMID 31585087]; DVL2 (BioGRID) [PMID 36398662]; DYNLT1 (BioGRID) [PMID 30217970]; EFTUD2 (BioGRID) [PMID 28515276]; EGFR (IntAct) [PMID 31585087]; EGLN3 (BioGRID) [PMID 26972000]; EHD4 (IntAct) [PMID 31585087]; EIF3F (IntAct/BioGRID) [PMID 26496610]; EML4 (BioGRID) [PMID 34079125]; EP300 (BioGRID) [PMID 33742100]; ESR1 (IntAct/BioGRID) [PMID 31527615]; ESR2 (BioGRID) [PMID 29509190]; EWSR1 (BioGRID) [PMID 24999758]; EXOC3 (IntAct/BioGRID) [PMID 26496610].
KIF2A interacts with FAM13C (IntAct/BioGRID) [PMID 25416956, 31515488]; FGB (IntAct/BioGRID) [PMID 28514442, 33961781]; FIP1L1 (IntAct/BioGRID) [PMID 26496610]; FLT3 (IntAct/BioGRID) [PMID 35384245]; FRMD4B (IntAct) [PMID 31585087]; FXR2 (BioGRID) [PMID 30217970]; G3BP1 (IntAct) [PMID 34901782]; GAB1 (IntAct) [PMID 31585087]; GAB2 (IntAct) [PMID 31585087]; GABRA1 (BioGRID) [PMID 36030824]; GADD45GIP1 (IntAct/BioGRID) [PMID 26496610]; GET4 (IntAct/BioGRID) [PMID 26496610]; GFRA1 (BioGRID) [PMID 35831314]; GNS (IntAct/BioGRID) [PMID 26496610]; GPM6A (BioGRID) [PMID 33961781]; GSPT1 (BioGRID) [PMID 35831314]; GTSE1 (BioGRID) [PMID 34079125]; H3-4 (BioGRID) [PMID 23281010]; HABP4 (BioGRID) [PMID 28695742]; HDAC6 (BioGRID) [PMID 35676659]; HDGF (IntAct/BioGRID) [PMID 21907836]; HMMR (BioGRID) [PMID 34079125]; HNRNPCL2 (BioGRID) [PMID 33961781]; HSPA4L (BioGRID) [PMID 35831314]; HULC (BioGRID) [PMID 32572027].
KIF2A interacts with ILK (IntAct/BioGRID) [PMID 26496610]; INS (BioGRID) [PMID 32457219]; JUN (IntAct) [PMID 25609649]; KATNIP (IntAct/BioGRID) [PMID 26496610]; KBTBD7 (IntAct/BioGRID) [PMID 28514442, 33961781]; KDM1A (IntAct/DIP) [PMID 26751641]; KDR (IntAct) [PMID 31585087]; KIF14 (BioGRID) [PMID 31586073, 34079125]; KIF2C (IntAct/BioGRID) [PMID 26496610, 33961781]; KLC1 (HPRD) [PMID 17332754]; KLC2 (BioGRID/HPRD) [PMID 17332754, 35831314]; LARP1B (IntAct/BioGRID) [PMID 21516116, 25416956]; LIN28A (IntAct) [PMID 34816099]; LMO2 (IntAct/BioGRID) [PMID 32296183]; LMO3 (IntAct/BioGRID) [PMID 32296183]; LMTK3 (IntAct/BioGRID) [PMID 35384245]; LRRK2 (IntAct) [PMID 24725412, 31046837]; LTN1 (IntAct/BioGRID) [PMID 26496610]; LUZP1 (BioGRID) [PMID 34079125]; MAD2L2 (BioGRID) [PMID 30154076]; MAP1A (BioGRID) [PMID 34079125]; MAP1S (BioGRID) [PMID 34079125]; MAP4 (BioGRID) [PMID 35271311]; MAP7 (BioGRID) [PMID 34079125]; MAP7D1 (BioGRID) [PMID 34079125].
KIF2A interacts with MAP7D2 (BioGRID) [PMID 34079125]; MAP7D3 (BioGRID) [PMID 34079125]; MAP9 (BioGRID) [PMID 34079125]; MAPRE1 (BioGRID) [PMID 34079125, 35271311]; MAPRE3 (BioGRID) [PMID 34079125]; MAPT (IntAct) [PMID 26269332, 35063084]; MARK3 (BioGRID) [PMID 29089450]; MCM5 (BioGRID) [PMID 35831314]; MRPL48 (BioGRID) [PMID 35831314]; MRPL53 (IntAct/BioGRID) [PMID 25416956, 32296183]; MTF2 (IntAct/BioGRID) [PMID 26496610]; MTHFD1 (DIP) [PMID 26751641]; MTRR (IntAct/BioGRID) [PMID 26496610]; MTUS1 (BioGRID) [PMID 34079125]; MYB (IntAct) [PMID 20195357]; MYC (BioGRID) [PMID 29467282, 35013218, 36424410]; NFKBIL1 (IntAct/BioGRID) [PMID 26496610]; NIPSNAP2 (DIP) [PMID 26751641]; NOTCH1 (IntAct/BioGRID) [PMID 23022380]; NR2C2 (BioGRID) [PMID 30463901]; NR4A3 (IntAct) [PMID 31585087]; NRBP1 (BioGRID) [PMID 35831314]; NSFL1C (BioGRID) [PMID 34079125]; NTRK1 (BioGRID) [PMID 25921289]; NUP43 (BioGRID) [PMID 37689310].
KIF2A interacts with NUPR1 (BioGRID) [PMID 32780723]; OBSL1 (BioGRID) [PMID 24711643]; PANX1 (BioGRID) [PMID 34079125]; PARP1 (BioGRID) [PMID 35013556]; PBK (BioGRID) [PMID 35831314]; PEAK1 (IntAct) [PMID 31585087]; PES1 (BioGRID) [PMID 25825154]; PIK3R3 (IntAct) [PMID 31585087]; PIP4K2C (BioGRID) [PMID 35831314]; PLCB4 (DIP) [PMID 26751641]; PLEKHA4 (BioGRID) [PMID 31091453]; PLEKHA5 (BioGRID) [PMID 34079125]; PLK1 (BioGRID) [PMID 25659891]; PLK4 (BioGRID) [PMID 24613305]; PNMA2 (BioGRID) [PMID 33961781]; PPP1CA (BioGRID) [PMID 35831314]; PPP1R11 (IntAct) [PMID 31585087]; PRC1 (BioGRID) [PMID 31586073]; PRDX1 (DIP) [PMID 26751641]; PRIM2 (BioGRID) [PMID 34079125]; PRKCA (IntAct/BioGRID) [PMID 26496610]; PRKG1 (BioGRID) [PMID 33961781]; PRKN (BioGRID) [PMID 35509820]; PRMT1 (BioGRID) [PMID 34728620]; PSMA5 (BioGRID) [PMID 34831298].
KIF2A interacts with PSMB8 (BioGRID) [PMID 35831314]; PTPN14 (BioGRID) [PMID 27432908]; RABGAP1 (BioGRID) [PMID 35831314]; RECQL4 (BioGRID) [PMID 29229926]; RHPN1 (IntAct/BioGRID) [PMID 28514442, 33961781]; RMDN3 (BioGRID) [PMID 32877691]; ROBO2 (IntAct/BioGRID) [PMID 26496610]; RPGRIP1L (IntAct/BioGRID) [PMID 26638075]; RPL26L1 (BioGRID) [PMID 33961781]; RPL27A (BioGRID) [PMID 33961781]; RPL35A (BioGRID) [PMID 33961781]; RPS13 (BioGRID) [PMID 33961781]; RPS6KB2 (BioGRID) [PMID 25324306]; RUVBL2 (BioGRID) [PMID 35271311]; SERBP1 (BioGRID) [PMID 28695742]; SFN (IntAct/BioGRID) [PMID 36931259]; SFPQ (DIP) [PMID 26751641]; SHANK3 (IntAct) [PMID 31585087]; SIRPB1 (IntAct) [PMID 10940905]; SIRT6 (BioGRID) [PMID 34244565]; SKA1 (IntAct/BioGRID) [PMID 26496610]; SKA3 (BioGRID) [PMID 33106477, 34079125]; SLAIN2 (BioGRID) [PMID 34079125]; SLC35E1 (IntAct/BioGRID) [PMID 26496610]; SLK (BioGRID) [PMID 35831314].
KIF2A interacts with SLX4 (BioGRID) [PMID 37071664]; SMARCB1 (IntAct) [PMID 30108113]; SMC2 (DIP) [PMID 26751641]; SNCA (BioGRID) [PMID 11744621, 36634849]; SNPH (BioGRID) [PMID 29898993]; SNRNP70 (BioGRID) [PMID 29802200]; SOX2 (BioGRID) [PMID 34732716]; SPICE1 (IntAct/BioGRID) [PMID 26638075]; SPRED1 (IntAct) [PMID 32814053]; SPTAN1 (BioGRID) [PMID 35831314]; SPTBN1 (BioGRID) [PMID 35831314]; SRSF3 (DIP) [PMID 26751641]; STAM2 (IntAct) [PMID 31585087]; STAP2 (IntAct) [PMID 31585087]; STAU1 (BioGRID) [PMID 30948266]; STIP1 (BioGRID) [PMID 33239621]; STK38L (IntAct) [PMID 30108113]; STK4 (IntAct/BioGRID) [PMID 24255178]; SUMO2 (BioGRID) [PMID 32786267]; TEK (IntAct/BioGRID) [PMID 35384245]; TGOLN2 (BioGRID) [PMID 35696571]; TIAL1 (IntAct/BioGRID) [PMID 26496610]; TIPARP (BioGRID) [PMID 35439318]; TMPRSS3 (IntAct/BioGRID) [PMID 26496610]; TNS3 (IntAct) [PMID 31585087].
KIF2A interacts with TP53 (BioGRID) [PMID 32807901]; TRAF6 (BioGRID) [PMID 36346305]; TRAP1 (IntAct/BioGRID) [PMID 26496610]; TRIM11 (BioGRID) [PMID 34767673]; TRIM36 (BioGRID) [PMID 34079125]; TRIM67 (BioGRID) [PMID 36215168]; TRIOBP (IntAct/BioGRID) [PMID 26496610]; TRIP4 (BioGRID) [PMID 27684187]; TSNAX (IntAct/BioGRID) [PMID 26186194, 26496610, 28514442, 33961781, 34079125]; TTK (IntAct/BioGRID) [PMID 26496610]; TUBA1A (IntAct) [PMID 27291054]; TUBA1B (BioGRID) [PMID 35271311]; TUBB3 (IntAct) [PMID 27291054]; TUBB4B (BioGRID) [PMID 35271311]; TXNL1 (BioGRID) [PMID 34079125]; TYW3 (IntAct/BioGRID) [PMID 28514442, 33961781]; UBL4A (IntAct/BioGRID) [PMID 26496610]; UBR5 (IntAct/BioGRID) [PMID 26496610]; USP7 (BioGRID) [PMID 35831314]; VIRMA (BioGRID) [PMID 29507755]; VPS35 (BioGRID) [PMID 35271311]; WDCP (IntAct/BioGRID) [PMID 26496610]; WDR35 (IntAct/BioGRID) [PMID 26496610]; WDR44 (BioGRID) [PMID 35831314]; WDR5 (BioGRID) [PMID 33472061].
KIF2A interacts with WWOX (BioGRID) [PMID 24550385]; WWP2 (BioGRID) [PMID 31048545]; XRN2 (DIP) [PMID 26751641]; YWHAB (BioGRID) [PMID 35271311]; YWHAG (IntAct/BioGRID) [PMID 35271311, 36931259]; YWHAH (IntAct/BioGRID) [PMID 35271311, 36931259]; ZMYM1 (IntAct/BioGRID) [PMID 26496610]; ZRANB1 (BioGRID) [PMID 35944360].